Organism: Mus musculus
Source: Enrichr library MGI Mammalian Phenotype 2017
Set type: genes associated with a phenotype

Genes (26):
Akap5, Atad1, Caly, Camk2a, Cd247, Cnr1, Dagla, Dpysl5, Drd2, Gnaq, Gria1, Gria2, Grid2, Grin2b, Lepr, Nlgn3, Nos1, Park7, Pick1, Plat, Ppp1r9b, Prkacb, Rarb, Ryr3, Sorcs3,
Spred1

Gene list: MP:0001899 absent long term depression
